SCAR complex (GO:0031209)
Homo sapiens, miEAA, GO Annotations indirect mature

microRNAs (441):
hsa-miR-4286, hsa-miR-143-3p, hsa-miR-4690-5p, hsa-miR-6513-5p, hsa-miR-548aa, hsa-miR-5011-5p, hsa-miR-99a-3p, hsa-miR-4261, hsa-miR-6871-5p, hsa-miR-6089, hsa-miR-3065-5p, hsa-miR-20a-3p, hsa-miR-34c-3p, hsa-miR-4769-5p, hsa-miR-4747-3p, hsa-miR-940, hsa-miR-939-5p, hsa-miR-335-3p, hsa-miR-1281, hsa-miR-4638-5p, hsa-miR-654-5p, hsa-miR-4267, hsa-miR-544b, hsa-miR-96-3p, hsa-miR-3155b,
hsa-miR-6128, hsa-miR-1224-5p, hsa-miR-23a-5p, hsa-miR-30c-2-3p, hsa-miR-4270, hsa-miR-1972, hsa-miR-619-5p, hsa-miR-4264, hsa-miR-6734-3p, hsa-miR-197-3p, hsa-miR-593-3p, hsa-miR-520d-3p, hsa-miR-6895-3p, hsa-miR-4311, hsa-miR-4304, hsa-miR-4438, hsa-miR-548f-3p, hsa-miR-4694-3p, hsa-miR-6511a-5p, hsa-miR-920, hsa-miR-1238-3p, hsa-miR-425-5p, hsa-miR-4762-5p, hsa-miR-8064, hsa-miR-432-3p,
hsa-miR-8084, hsa-miR-548ap-3p, hsa-miR-192-3p, hsa-miR-942-5p, hsa-miR-4485-5p, hsa-miR-497-5p, hsa-miR-5089-5p, hsa-miR-1285-3p, hsa-miR-548as-3p, hsa-miR-590-3p, hsa-miR-6088, hsa-miR-484, hsa-miR-3167, hsa-miR-6779-3p, hsa-miR-24-1-5p, hsa-miR-6878-5p, hsa-miR-6505-5p, hsa-miR-3689a-3p, hsa-miR-4694-5p, hsa-miR-302b-3p, hsa-miR-4690-3p, hsa-miR-5580-3p, hsa-miR-142-3p, hsa-miR-4713-5p, hsa-miR-4677-5p,
hsa-miR-1915-5p, hsa-miR-4483, hsa-miR-93-5p, hsa-miR-761, hsa-miR-4654, hsa-miR-4284, hsa-miR-149-3p, hsa-miR-3165, hsa-miR-4659b-3p, hsa-miR-4273, hsa-miR-3689c, hsa-miR-16-2-3p, hsa-miR-1343-5p, hsa-miR-873-5p, hsa-miR-6506-5p, hsa-miR-132-3p, hsa-miR-365a-3p, hsa-miR-3677-5p, hsa-miR-6748-5p, hsa-miR-520b-3p, hsa-miR-520a-3p, hsa-miR-4770, hsa-miR-373-3p, hsa-miR-876-5p, hsa-miR-6072,
hsa-miR-451b, hsa-miR-412-3p, hsa-miR-5088-3p, hsa-miR-3976, hsa-miR-1305, hsa-miR-548t-3p, hsa-miR-365b-3p, hsa-miR-1178-3p, hsa-miR-30c-1-3p, hsa-miR-6779-5p, hsa-miR-7151-3p, hsa-miR-655-5p, hsa-miR-6891-3p, hsa-miR-383-3p, hsa-miR-6726-5p, hsa-miR-3529-3p, hsa-miR-363-5p, hsa-miR-579-3p, hsa-miR-200c-3p, hsa-miR-6754-3p, hsa-miR-3937, hsa-miR-6786-3p, hsa-miR-302d-3p, hsa-miR-6756-5p, hsa-miR-6860,
hsa-miR-6499-3p, hsa-miR-1910-5p, hsa-miR-6839-5p, hsa-miR-9-5p, hsa-miR-6867-3p, hsa-miR-6721-5p, hsa-miR-6852-5p, hsa-miR-1307-3p, hsa-miR-887-5p, hsa-miR-6883-3p, hsa-miR-1293, hsa-miR-4324, hsa-miR-612, hsa-miR-491-3p, hsa-miR-4279, hsa-miR-6738-5p, hsa-miR-3120-3p, hsa-miR-95-5p, hsa-miR-193a-3p, hsa-miR-7853-5p, hsa-miR-769-3p, hsa-miR-20b-5p, hsa-miR-7106-5p, hsa-miR-6731-5p, hsa-miR-193b-3p,
hsa-miR-3163, hsa-miR-3913-5p, hsa-miR-3675-3p, hsa-miR-520e-3p, hsa-miR-1273h-5p, hsa-miR-200b-3p, hsa-miR-136-5p, hsa-miR-338-5p, hsa-miR-6751-3p, hsa-miR-223-5p, hsa-miR-7108-3p, hsa-miR-195-5p, hsa-miR-6856-5p, hsa-miR-155-5p, hsa-miR-4302, hsa-miR-6799-5p, hsa-miR-24-3p, hsa-miR-922, hsa-miR-6728-3p, hsa-miR-302c-5p, hsa-miR-411-5p, hsa-miR-6504-3p, hsa-miR-6809-3p, hsa-miR-5003-3p, hsa-miR-3612,
hsa-miR-6796-3p, hsa-miR-3667-3p, hsa-miR-423-5p, hsa-miR-627-3p, hsa-miR-302c-3p, hsa-miR-542-5p, hsa-miR-99b-3p, hsa-miR-450b-3p, hsa-miR-3689b-3p, hsa-miR-629-3p, hsa-miR-6801-3p, hsa-miR-1827, hsa-miR-4778-3p, hsa-miR-6744-3p, hsa-miR-423-3p, hsa-miR-3619-5p, hsa-miR-5583-5p, hsa-miR-3658, hsa-miR-744-5p, hsa-miR-3944-5p, hsa-miR-512-3p, hsa-miR-5188, hsa-miR-185-5p, hsa-miR-4648, hsa-miR-6754-5p,
hsa-miR-4708-5p, hsa-miR-8069, hsa-miR-4723-3p, hsa-miR-219b-3p, hsa-miR-216b-3p, hsa-miR-1292-5p, hsa-miR-582-5p, hsa-miR-502-5p, hsa-miR-520c-3p, hsa-miR-140-3p, hsa-miR-1247-3p, hsa-miR-6791-3p, hsa-miR-607, hsa-miR-3924, hsa-miR-3184-5p, hsa-miR-1193, hsa-miR-6883-5p, hsa-miR-6134, hsa-miR-670-3p, hsa-miR-6780a-5p, hsa-miR-6742-3p, hsa-miR-6867-5p, hsa-miR-4529-5p, hsa-miR-664b-3p, hsa-miR-23b-5p,
hsa-miR-6829-3p, hsa-miR-875-3p, hsa-miR-6828-5p, hsa-miR-574-5p, hsa-miR-5189-5p, hsa-miR-146a-5p, hsa-miR-4650-5p, hsa-miR-3129-3p, hsa-miR-489-3p, hsa-miR-206, hsa-miR-548e-5p, hsa-miR-6841-3p, hsa-miR-6826-3p, hsa-miR-383-5p, hsa-miR-106b-5p, hsa-miR-4691-5p, hsa-miR-548at-3p, hsa-miR-141-5p, hsa-miR-195-3p, hsa-miR-544a, hsa-miR-5591-5p, hsa-miR-626, hsa-miR-498-5p, hsa-miR-25-5p, hsa-miR-1260a,
hsa-miR-6777-5p, hsa-miR-6749-3p, hsa-miR-548a-3p, hsa-miR-4515, hsa-miR-149-5p, hsa-miR-297, hsa-miR-450a-1-3p, hsa-miR-599, hsa-miR-374a-3p, hsa-miR-6838-5p, hsa-miR-511-3p, hsa-miR-548e-3p, hsa-miR-122-5p, hsa-miR-15b-5p, hsa-miR-3177-5p, hsa-miR-1914-3p, hsa-miR-188-5p, hsa-miR-3155a, hsa-miR-211-3p, hsa-miR-4753-3p, hsa-miR-6758-5p, hsa-miR-6891-5p, hsa-miR-4537, hsa-miR-5582-5p, hsa-miR-5194,
hsa-miR-6849-3p, hsa-miR-8052, hsa-miR-5582-3p, hsa-miR-1343-3p, hsa-miR-3662, hsa-miR-378j, hsa-miR-4659a-3p, hsa-miR-106a-5p, hsa-miR-20a-5p, hsa-miR-6783-3p, hsa-miR-331-3p, hsa-miR-6778-5p, hsa-miR-1304-3p, hsa-miR-200a-3p, hsa-miR-6873-5p, hsa-miR-6739-3p, hsa-miR-6769a-5p, hsa-miR-6745, hsa-miR-576-5p, hsa-let-7a-2-3p, hsa-miR-4731-5p, hsa-miR-134-3p, hsa-miR-7-5p, hsa-miR-4774-3p, hsa-miR-6769b-3p,
hsa-miR-5680, hsa-miR-34a-5p, hsa-miR-1910-3p, hsa-miR-3615, hsa-miR-519d-3p, hsa-miR-6866-3p, hsa-miR-877-3p, hsa-miR-3913-3p, hsa-miR-381-5p, hsa-miR-5685, hsa-miR-17-5p, hsa-miR-6769b-5p, hsa-miR-6877-3p, hsa-miR-3613-3p, hsa-miR-3187-3p, hsa-miR-3173-3p, hsa-miR-424-5p, hsa-miR-455-3p, hsa-miR-124-3p, hsa-miR-567, hsa-miR-5696, hsa-miR-1224-3p, hsa-miR-4696, hsa-miR-613, hsa-miR-4732-3p,
hsa-miR-4300, hsa-miR-302a-3p, hsa-miR-24-2-5p, hsa-miR-6879-3p, hsa-miR-3161, hsa-miR-532-3p, hsa-miR-6876-3p, hsa-miR-1260b, hsa-miR-143-5p, hsa-miR-6741-3p, hsa-miR-361-5p, hsa-miR-4695-5p, hsa-miR-6785-5p, hsa-miR-3146, hsa-miR-6788-5p, hsa-miR-4757-5p, hsa-miR-6810-3p, hsa-miR-218-5p, hsa-miR-4692, hsa-miR-3934-3p, hsa-miR-4487, hsa-miR-2681-5p, hsa-miR-372-3p, hsa-miR-660-3p, hsa-miR-892b,
hsa-miR-3692-3p, hsa-miR-505-5p, hsa-miR-6819-3p, hsa-miR-105-5p, hsa-miR-31-5p, hsa-miR-6889-5p, hsa-miR-3671, hsa-miR-4424, hsa-miR-4514, hsa-miR-4308, hsa-miR-548az-3p, hsa-miR-541-3p, hsa-miR-4668-5p, hsa-miR-4652-5p, hsa-miR-1276, hsa-miR-526b-3p, hsa-miR-6719-3p, hsa-let-7b-5p, hsa-miR-6734-5p, hsa-miR-4729, hsa-miR-939-3p, hsa-miR-4684-5p, hsa-miR-7156-5p, hsa-miR-302f, hsa-miR-658,
hsa-miR-1277-5p, hsa-miR-30c-5p, hsa-miR-4258, hsa-miR-3199, hsa-miR-429, hsa-miR-4772-5p, hsa-miR-4728-5p, hsa-miR-3614-5p, hsa-miR-6771-3p, hsa-miR-130b-5p, hsa-miR-3152-5p, hsa-miR-4430, hsa-miR-9500, hsa-miR-18b-5p, hsa-miR-6728-5p, hsa-miR-3610, hsa-miR-548ar-3p, hsa-miR-1-3p, hsa-miR-3127-5p, hsa-miR-26b-5p, hsa-miR-6792-3p, hsa-miR-3190-5p, hsa-miR-3183, hsa-miR-214-3p, hsa-miR-190a-3p,
hsa-miR-15a-5p, hsa-miR-6890-3p, hsa-miR-4445-5p, hsa-miR-3187-5p, hsa-miR-888-5p, hsa-miR-30b-3p, hsa-miR-22-5p, hsa-miR-1233-5p, hsa-miR-8059, hsa-miR-6851-3p, hsa-miR-650, hsa-miR-4512, hsa-miR-4471, hsa-miR-2116-5p, hsa-miR-101-3p, hsa-miR-3122, hsa-miR-5589-5p, hsa-miR-5681b, hsa-miR-30a-5p, hsa-miR-6766-5p, hsa-miR-4775, hsa-miR-375-3p, hsa-miR-6832-3p, hsa-miR-6818-3p, hsa-miR-16-5p,
hsa-miR-6740-3p, hsa-miR-552-5p, hsa-miR-5093, hsa-miR-6875-3p, hsa-miR-1200, hsa-miR-583, hsa-let-7g-3p, hsa-miR-3652, hsa-miR-4441, hsa-miR-8085, hsa-miR-548ay-3p, hsa-miR-548c-3p, hsa-miR-620, hsa-miR-539-5p, hsa-miR-302e, hsa-miR-1236-3p
